# ZNF449

Organism: Homo sapiens
Source: miEAA, NPInter mature

microRNAs (48):
- hsa-miR-1208
- hsa-miR-124-3p
- hsa-miR-126-3p
- hsa-miR-1264
- hsa-miR-1305
- hsa-miR-130a-3p
- hsa-miR-130b-3p
- hsa-miR-142-3p
- hsa-miR-148a-3p
- hsa-miR-148b-3p
- hsa-miR-152-3p
- hsa-miR-16-2-3p
- hsa-miR-181a-3p
- hsa-miR-181b-5p
- hsa-miR-181c-3p
- hsa-miR-181d-5p
- hsa-miR-1825
- hsa-miR-195-3p
- hsa-miR-197-3p
- hsa-miR-19a-3p
- hsa-miR-19b-1-5p
- hsa-miR-216b-5p
- hsa-miR-26b-3p
- hsa-miR-29b-1-5p
- hsa-miR-301a-3p
- hsa-miR-301b-3p
- hsa-miR-3145-3p
- hsa-miR-3167
- hsa-miR-335-3p
- hsa-miR-337-3p
- hsa-miR-33b-3p
- hsa-miR-380-3p
- hsa-miR-421
- hsa-miR-4262
- hsa-miR-4295
- hsa-miR-4311
- hsa-miR-452-3p
- hsa-miR-454-3p
- hsa-miR-506-3p
- hsa-miR-513b-5p
- hsa-miR-544a
- hsa-miR-593-3p
- hsa-miR-607
- hsa-miR-656-3p
- hsa-miR-876-3p
- hsa-miR-885-3p
- hsa-miR-921
- hsa-miR-944
